Organism: Homo sapiens
Source: DisGeNET, curated associations
Class: Neoplastic Process

Associated genes (9):
- TP53 (tumor protein p53): score 0.41; CGI; 0 papers
- MECOM (MDS1 and EVI1 complex locus): score 0.40; CTD; 1 papers
- TNFRSF19 (TNF receptor superfamily member 19): score 0.40; CTD; 1 papers
- CYP2A6 (cytochrome P450 family 2 subfamily A member 6): score 0.30; CTD; 1 papers
- EDNRA (endothelin receptor type A): score 0.30; CTD; 1 papers
- EGFR (epidermal growth factor receptor): score 0.30; CTD; 1 papers
- MMP2 (matrix metallopeptidase 2): score 0.30; CTD; 1 papers
- RASSF2 (Ras association domain family member 2): score 0.30; CTD; 1 papers
- WIF1 (Wnt inhibitory factor 1): score 0.30; CTD; 1 papers

Disease: Nasopharyngeal Neoplasms
UMLS: C0027439
